# developmental growth involved in morphogenesis

Organism: Homo sapiens
Source: Harmonizome dataset GO Biological Process Annotations 2015
Set type: biological process

The increase in size or mass of an anatomical structure that contributes to the structure attaining its shape. (Gene Ontology, GO_0060560)

Genes (81):
- PTK7 (protein tyrosine kinase 7 (inactive))
- FGFR2 (fibroblast growth factor receptor 2)
- MED12 (mediator complex subunit 12)
- ULK2 (unc-51 like autophagy activating kinase 2)
- ABL1 (ABL proto-oncogene 1, non-receptor tyrosine kinase)
- FGF10 (fibroblast growth factor 10)
- NRP2 (neuropilin 2)
- CDKL3 (cyclin dependent kinase like 3)
- NDN (necdin, MAGE family member)
- EVC (EvC ciliary complex subunit 1)
- MESP1 (mesoderm posterior bHLH transcription factor 1)
- LRP6 (LDL receptor related protein 6)
- TMTC3 (transmembrane O-mannosyltransferase targeting cadherins 3)
- AURKA (aurora kinase A)
- EMX1 (empty spiracles homeobox 1)
- SLIT3 (slit guidance ligand 3)
- HNF1B (HNF1 homeobox B)
- VCL (vinculin)
- CADM1 (cell adhesion molecule 1)
- COBL (cordon-bleu WH2 repeat protein)
- S1PR1 (sphingosine-1-phosphate receptor 1)
- RARG (retinoic acid receptor gamma)
- WNT7B (Wnt family member 7B)
- TNC (tenascin C)
- PRKCZ (protein kinase C zeta)
- APP (amyloid beta precursor protein)
- BMP4 (bone morphogenetic protein 4)
- TGFB1 (transforming growth factor beta 1)
- LHX1 (LIM homeobox 1)
- ESR1 (estrogen receptor 1)
- DVL1 (dishevelled segment polarity protein 1)
- BDNF (brain derived neurotrophic factor)
- BIN3 (bridging integrator 3)
- ROBO1 (roundabout guidance receptor 1)
- OSTN (osteocrin)
- SHH (sonic hedgehog signaling molecule)
- LHX2 (LIM homeobox 2)
- ULK1 (unc-51 like autophagy activating kinase 1)
- ITGB1 (integrin subunit beta 1)
- POU4F2 (POU class 4 homeobox 2)
- SLC9A6 (solute carrier family 9 member A6)
- DDR2 (discoidin domain receptor tyrosine kinase 2)
- FGFR3 (fibroblast growth factor receptor 3)
- PTHLH (parathyroid hormone like hormone)
- USP9X (ubiquitin specific peptidase 9 X-linked)
- SPRY2 (sprouty RTK signaling antagonist 2)
- CSF1 (colony stimulating factor 1)
- POU4F3 (POU class 4 homeobox 3)
- IQGAP1 (IQ motif containing GTPase activating protein 1)
- LAMB2 (laminin subunit beta 2)
- FGF1 (fibroblast growth factor 1)
- RAPH1 (Ras association (RalGDS/AF-6) and pleckstrin homology domains 1)
- CDK5 (cyclin dependent kinase 5)
- PPP3CB (protein phosphatase 3 catalytic subunit beta)
- NOTCH1 (notch receptor 1)
- DCLK1 (doublecortin like kinase 1)
- EPB41L5 (erythrocyte membrane protein band 4.1 like 5)
- RDH10 (retinol dehydrogenase 10)
- SEMA3A (semaphorin 3A)
- SLIT2 (slit guidance ligand 2)
- MSX2 (msh homeobox 2)
- KIF26B (kinesin family member 26B)
- TGFBR2 (transforming growth factor beta receptor 2)
- NLGN3 (neuroligin 3)
- SPRY1 (sprouty RTK signaling antagonist 1)
- BNC2 (basonuclin zinc finger protein 2)
- WNT3A (Wnt family member 3A)
- SALL1 (spalt like transcription factor 1)
- SLC12A2 (solute carrier family 12 member 2)
- SLIT1 (slit guidance ligand 1)
- SEMA7A (semaphorin 7A (JohnMiltonHagen blood group))
- MAPT (microtubule associated protein tau)
- NDEL1 (nudE neurodevelopment protein 1 like 1)
- DCX (doublecortin)
- CYFIP1 (cytoplasmic FMR1 interacting protein 1)
- NRP1 (neuropilin 1)
- CCL11 (C-C motif chemokine ligand 11)
- MAP1B (microtubule associated protein 1B)
- SEMA3F (semaphorin 3F)
- HOXD13 (homeobox D13)
- TBX2 (T-box transcription factor 2)

Link: http://amigo.geneontology.org/amigo/term/GO:0060560
